hsa-miR-185-5p
Homo sapiens, ENCORI (starBase), predicted sites supported by Argonaute CLIP-seq

Targets (2250):
A4GALT AAK1 AAR2 AARS1 ABAT ABCA2 ABCC1 ABCC10 ABCC5 ABCF3 ABHD12 ABHD14B ABHD2 ABL1 ABL2 ABLIM1 AC004223.3 AC007192.1 AC009133.6 AC010323.1 AC010422.3 AC011511.4 AC022384.1 AC023055.1 AC026954.2
AC048338.1 AC055839.2 AC068946.2 AC069544.1 AC084337.2 AC120057.2 AC132217.2 AC137834.1 AC139530.2 ACADM ACO1 ACOT7 ACSL1 ACTB ACTC1 ACTN4 ACTR1A ACVR1B ADA2 ADAM15 ADAM19 ADAM22 ADAMTS1 ADAMTS19 ADAMTS9
ADAMTSL1 ADAR ADARB1 ADCY6 ADD1 ADGRG1 ADGRL1 ADIPOR1 ADISSP ADM2 ADRA2A AEN AFAP1 AFDN AFF4 AGAP1 AGAP3 AGFG1 AGFG2 AGO1 AGO2 AHCY AHCYL1 AHSA1 AICDA
AIF1L AK4 AKAP1 AKAP10 AKAP11 AKAP13 AKR1C2 AKT1 AKT1S1 AKT2 AL031708.1 AL049650.1 AL096711.2 AL121594.1 AL121758.1 AL135905.2 AL136295.1 AL136295.4 AL139011.2 AL139300.1 AL358472.7 AL391628.1 AL441992.2 AL445524.2 ALCAM
ALDH9A1 ALDOC ALKBH3 AMD1 AMER1 AMMECR1 AMOTL1 AMOTL2 ANAPC13 ANKFY1 ANKH ANKIB1 ANKRD13B ANKRD17 ANKRD34A ANKRD52 ANKS1A ANOS1 ANP32A ANP32E ANTXR1 ANTXR2 ANXA2 AP000781.2 AP000944.5
AP001931.2 AP002990.1 AP003108.2 AP1G1 AP2B1 AP3D1 APH1A APLN APMAP APOOL APP APRT AR ARCN1 AREL1 ARF1 ARF3 ARF4 ARF5 ARF6 ARFGAP1 ARFGEF1 ARFGEF2 ARFIP2 ARHGAP1
ARHGAP31 ARHGAP32 ARHGAP5 ARHGEF1 ARHGEF6 ARID1A ARID3B ARID5B ARK2C ARK2N ARL1 ARL2BP ARL5A ARMC8 ARPC4 ARPP19 ARPP21 ARRB2 ARRDC3 ARRDC4 ASAP1 ASB6 ASCL1 ASH1L ASIC1
ASPHD1 ASPNAT ASXL1 ASXL2 ATAD2B ATF6 ATF7 ATG13 ATG9A ATOSA ATP11A ATP13A2 ATP2A2 ATP2A3 ATP2B1 ATP2B4 ATP2C1 ATP5F1B ATP5IF1 ATP6AP1 ATP6V0A1 ATP6V0E1 ATP6V1B2 ATP6V1E1 ATP6V1F
ATP7B ATP8A1 ATP8B1 ATP8B2 ATRX ATXN1L ATXN2 ATXN2L ATXN7L1 ATXN7L3 B3GLCT B4GALT1 B4GALT3 B4GALT5 BACE1 BACH1 BAIAP2L1 BAP1 BARX2 BASP1 BAX BAZ1B BAZ2A BAZ2B BBC3
BBS10 BCAM BCAP31 BCAT2 BCL2L11 BCL2L2 BCL6B BCL7A BCL9L BCORL1 BEGAIN BEND3 BEND6 BGN BICD1 BICRAL BLMH BLOC1S4 BLOC1S5-TXNDC5 BLOC1S6 BMP1 BMP2 BMPR2 BNC2 BNIP3
BPNT2 BPTF BRCA1 BRD4 BRMS1L BRPF1 BRPF3 BSCL2 BSN BTBD6 BTBD7 BTBD9 BTF3L4 BTG2 C19orf12 C19orf47 C1D C1orf216 C1S C22orf39 C2CD2L C2orf68 C6orf120 C6orf89 CACNG4
CACNG7 CACUL1 CALCOCO1 CALM3 CALR CAMK1 CAMK2A CAMK2D CAMK2N1 CAMK4 CAMKK2 CAMSAP2 CAMTA2 CANT1 CANX CAPN1 CAPNS1 CAPZB CARD10 CARD19 CARHSP1 CARM1 CASC3 CASP2 CASTOR1
CAVIN1 CBFA2T3 CBX2 CBX5 CBX6 CCDC144A CCDC174 CCDC6 CCDC86 CCDC97 CCDC9B CCND2 CCND3 CCNK CCNL1 CCNL2 CCNYL1 CCR7 CCSER2 CD164 CD302 CD37 CD44 CD46 CD59
CD74 CD81 CD93 CDC14B CDC37 CDC42 CDC42BPA CDC42EP2 CDC42EP3 CDC50A CDH13 CDH5 CDK18 CDK19 CDK2 CDK4 CDK5R1 CDK6 CDKN1A CDKN2C CEBPA CEBPB CEBPZOS CELF1 CELSR2
CEMIP CENPB CENPO CENPV CENPX CEP120 CEP350 CEP68 CFL1 CGA CGN CHAC1 CHAF1A CHD2 CHD3 CHD8 CHEK1 CHIC1 CHIC2 CHKA CHM CHML CHMP7 CHST1 CIITA
CIPC CITED4 CKAP2L CKAP5 CKMT2 CLASP1 CLCN5 CLCN6 CLCN7 CLDN11 CLDN12 CLIC4 CLIC5 CLIP4 CLOCK CLSTN1 CLSTN3 CLU CMIP CMTM7 CNIH2 CNN2 CNNM3 CNNM4 CNOT12
CNOT4 CNOT6L CNOT7 CNOT8 CNOT9 CNPY3 CNTN2 CNTNAP1 COL18A1 COL1A1 COL5A1 COL6A1 COL6A2 COL8A1 COP1 COPS7B COPZ1 COQ8A CORO1A CPA4 CPEB2 CPEB4 CPNE1 CPS1 CPSF2
CPT1A CPTP CRAMP1 CREB3L2 CREB5 CRIP2 CRISPLD2 CRKL CRLF3 CRTAP CRTC3 CRYM CS CSDC2 CSK CSNK1D CSNK1E CSNK1G1 CSNK1G3 CSNK2A1 CSRNP2 CSRP3 CTC1 CTDNEP1 CTDSP2
CTNNBIP1 CTNND1 CTNS CTSA CTSD CTTN CTXN1 CUX1 CXCL10 CXCL12 CXCL8 CXCR4 CXXC5 CYB561 CYB561A3 CYB561D1 CYB5B CYFIP2 CYP26B1 CYP4V2 CYREN DAB2 DAB2IP DACT3 DAG1
DBF4B DBNDD1 DCAF7 DCAKD DCBLD1 DCBLD2 DCP1A DCP2 DCTN5 DDHD2 DDI2 DDX24 DDX3Y DEDD DENND2C DENND4B DENR DERL1 DFFA DGCR2 DGCR8 DHCR24 DHX8 DIAPH1 DICER1
DIPK2B DIRAS1 DKK3 DLC1 DLG2 DLG5 DLGAP4 DLST DLX2 DMWD DNAAF10 DNAAF9 DNAJB1 DNAJB11 DNAJB4 DNAJB6 DNAJC13 DNAJC18 DNAJC5 DNM1 DNMT1 DOCK1 DOCK5 DOLPP1 DOT1L
DPAGT1 DPF1 DPF2 DPM2 DPP6 DPP9 DPY19L3 DPYSL2 DPYSL3 DST DSTYK DUSP1 DUSP2 DUSP3 DUSP4 DUSP7 DUSP9 DVL3 DYNLL2 DYNLRB1 DYRK1A DYRK1B E2F4 EAF1 EARS2
EBI3 EDEM1 EEF1G EEIG1 EFEMP1 EFHD2 EFNA1 EFNA5 EFNB1 EGFR EGLN1 EHD2 EI24 EIF1 EIF1AD EIF2AK1 EIF2S3 EIF4A1 EIF4A2 EIF4B EIF4E2 EIF4EBP2 EIF4G1 EIF5A EIF5AL1
EIF5B ELF3 ELF4 ELK1 ELL ELMO1 ELOVL1 ELOVL2 ELP5 EMC10 EMP3 ENAH ENC1 ENG ENO2 ENPP5 ENSA ENTPD1 ENTPD5 ENTPD6 EPAS1 EPB41 EPB41L1 EPB41L4A EPB41L4B
EPG5 EPHB2 EPPK1 EPS15L1 ERAL1 ERBB3 ERC1 ERCC3 ERCC6 ERF ERLIN1 ERMP1 ESAM ESRP2 ESYT1 ESYT2 ETNK1 ETS1 ETS2 EXD2 EXOC7 EXTL3 EYA3 F5 FAAP100
FADD FADS2 FAIM2 FAM117B FAM168A FAM217B FAM222B FAM234A FAM234B FAM3C FAM53B FAM53C FAM78A FAR1 FASTKD4 FBN2 FBXL19 FBXL20 FBXL3 FBXO21 FBXO32 FBXO46 FDFT1 FEM1A FGD5
FGFR1 FGR FHIP2A FHIP2B FIGN FITM2 FJX1 FKBP10 FKBP1A FKBP4 FKRP FKTN FLCN FLOT2 FMNL2 FMNL3 FN1 FNDC3B FOSL1 FOXD2 FOXF2 FOXJ2 FOXJ3 FOXK1 FOXK2
FOXN3 FOXO1 FOXO3 FOXP4 FOXRED2 FRAT2 FRK FRS2 FRY FSCN1 FSCN2 FST FTL FTO FUBP3 FURIN FUT1 FXR2 FZD3 FZD4 FZD5 G3BP1 G6PC3 GAA GABARAP
GABPB2 GABRA2 GABRE GALNT10 GALNT17 GALNT4 GAN GANAB GARNL3 GAS7 GATA2 GATAD1 GATAD2B GATD1 GBA2 GCNT2 GCOM1 GDF11 GDI1 GFOD1 GFPT1 GGA3 GHITM GID8 GIGYF1
GIMAP1-GIMAP5 GIMAP5 GINS1 GIPC1 GIT1 GLCE GLI2 GLUD1 GLUL GNA11 GNA12 GNA13 GNAO1 GNE GNG12 GNG2 GNG4 GNL3L GNPDA1 GNS GOLGA1 GOLGA3 GOLGA7 GOSR1 GOT2
GPAT4 GPCPD1 GPI GPR107 GPR137 GPR137B GPR162 GPSM1 GPX3 GRAMD2B GRB10 GRB2 GRB7 GRHL3 GRIA1 GRIN2D GRINA GRWD1 GSK3B GSTA4 GTF2A1 GTF3C4 H6PD HADHA HAPSTR1
HASPIN HCLS1 HCN3 HDAC2 HDGF HDLBP HEATR1 HERC1 HEY2 HHIP HIC2 HIF1AN HIGD2A HIP1 HIPK1 HIPK2 HIRA HIVEP3 HK1 HMBOX1 HMG20A HMG20B HMGA2 HMGB3 HMGCS2
HNF4A HNRNPA0 HNRNPA3 HNRNPAB HNRNPC HNRNPU HNRNPUL1 HNRNPUL2 HNRNPUL2-BSCL2 HOOK3 HOXA13 HOXB2 HOXB4 HOXB6 HOXB8 HOXC10 HOXC13 HOXD11 HP1BP3 HPCAL1 HS2ST1 HSD17B10 HSDL1 HSF4 HSP90AA1
HSPA12A HSPA4 HSPB2 HSPB2-C11orf52 HSPG2 HSPH1 HTD2 HTRA1 HUWE1 HYAL2 HYCC2 HYOU1 IAPP IBA57 ICA1L ICMT ID3 IER3IP1 IER5 IFFO2 IFI6 IGDCC3 IGDCC4 IGF1R IGF2
IGF2BP1 IGF2BP2 IGF2R IGFBP3 IGFBP4 IGFBP5 IGSF8 IHH IKZF4 IL18BP IL32 IL6R ILK ILRUN IMP3 IMPDH1 INCENP INO80D INPP5K INSIG1 INSR INTS5 IP6K1 IPO4 IPO9
IPPK IQCJ-SCHIP1 IQGAP1 IQSEC2 IRF2BPL IRF4 IRS2 ISCA1 ISCU ISLR ISY1 ITCH ITGA1 ITGA2 ITGA3 ITGA6 ITGB3 ITGB4 ITGB5 ITGB8 ITM2C ITPRIP ITSN1 IVNS1ABP JADE2
JAGN1 JOSD1 JUP KANK2 KAT6A KAT7 KAZN KBTBD8 KCNAB2 KCNC1 KCNC4 KCNH8 KCNN3 KCTD15 KCTD17 KDELR1 KDM2A KDM2B KDM3B KDM5B KDM5C KDM6B KHDC4 KHNYN KHSRP
KIAA0319L KIAA0408 KIAA0513 KIAA1549 KIF1A KIF1B KIF26A KIFC2 KIRREL1 KLC1 KLC2 KLF16 KLF2 KLF3 KLF7 KLF9 KLHDC4 KLHL12 KLHL13 KLHL21 KLHL22 KLHL3 KLHL31 KLK4 KMT2A
KMT2D KPNA6 KPNB1 KRAS KREMEN1 KRI1 KRT80 KSR2 LAMC1 LAMP1 LAMTOR1 LAPTM4B LAPTM5 LARP1 LARP4 LASP1 LCOR LDAH LDLR LDLRAD3 LDLRAP1 LDOC1 LEPROT LGALS8 LIF
LIFR LIG3 LIMD1 LIMK1 LIMS2 LIN28B LIX1L LMBR1 LMTK2 LNPEP LPCAT3 LPGAT1 LPIN2 LPP LRATD1 LRATD2 LRP1 LRP10 LRP12 LRRC14 LRRC61 LRRC8B LRSAM1 LSM12 LSM4
LSS LTBP2 LTBR LUC7L2 LUC7L3 LUZP1 LYN LZTFL1 LZTR1 LZTS3 MACO1 MAL MAL2 MALL MAML1 MAN1A2 MAN2B1 MANBAL MAP1A MAP1B MAP2 MAP2K2 MAP2K3 MAP2K7 MAP3K20
MAP3K9 MAP4 MAP4K4 MAPK11 MAPK12 MAPK1IP1L MAPKAPK2 MAPRE1 MAPRE2 MARCHF6 MARCHF8 MARCKSL1 MARK2 MARS1 MAST2 MAST4 MAT2A MAU2 MAVS MAZ MBD6 MBTD1 MBTPS2 MCC MCFD2
MCRS1 MDFIC MDK MDM2 MDM4 MEAK7 MECP2 MED1 MED13L MED19 MED22 MED30 MED6 MEF2D MEPCE MEST METAP1 METTL16 METTL9 MEX3A MFGE8 MGAT1 MGRN1 MICAL3 MICALL1
MIEF1 MIMS1 MINK1 MKLN1 MKRN1 MKX MLEC MLF2 MLLT1 MLLT11 MLLT6 MLXIP MMAB MMRN1 MMRN2 MN1 MNT MOB3A MOB3B MOBP MOCS2 MON2 MORC4 MPDZ MPPED2
MPZL1 MPZL2 MRAS MRE11 MRPL3 MRPL34 MRPL35 MRPL48 MRPL49 MRPS21 MRPS27 MRPS7 MRS2 MRTFA MRTFB MRTO4 MS4A1 MSI1 MSI2 MSL1 MSN MSX2 MTCL2 MTF1 MTFR1
MTMR12 MTMR3 MTMR4 MTPN MTRR MTSS1 MTSS2 MTURN MTUS1 MX1 MXD1 MXI1 MYADM MYBL1 MYH10 MYH9 MYL3 MYLIP MYLK MYO18A MYO1C N4BP1 NAA10 NAA25 NAA40
NAA60 NACC1 NAGA NAP1L4 NAPA NAT14 NAT9 NAV1 NCAM2 NCAPH NCBP2 NCBP3 NCEH1 NCLN NCOA2 NCOA3 NCS1 NDEL1 NDRG1 NDST1 NDUFA10 NDUFA7 NDUFB5 NEB NECTIN1
NECTIN2 NEK6 NEMP1 NEURL1B NEURL4 NFAT5 NFATC2IP NFATC3 NFIA NFIC NFIX NFYC NHLRC2 NHSL1 NHSL3 NIBAN1 NID1 NIFK NIPAL2 NIPSNAP1 NKX3-1 NLGN2 NLN NME4 NOL12
NOL4L NOTCH2 NOVA2 NOXA1 NPC2 NPNT NPR3 NPTN NPTX1 NQO1 NR1H2 NR2C2AP NR2F2 NR2F6 NR6A1 NRARP NREP NRP1 NRP2 NRXN2 NSD1 NSD2 NSUN2 NTN4 NUAK1
NUDCD3 NUDT16 NUFIP2 NUMBL NUP153 NUP188 NUP50 NUP62 NUP85 NXF1 NXPH1 NYNRIN OARD1 OAS3 OCEL1 OGDH OLA1 ONECUT2 OPCML ORAI1 ORC5 OS9 OSBP2 OSBPL1A OTUD3
OTUD4 OTUD5 OXSR1 P2RX5-TAX1BP3 P3H3 PABIR2 PABPC1 PABPC4L PACS1 PAK2 PAK4 PAK6 PALM2AKAP2 PAM PANK3 PAPOLG PAPSS1 PAQR7 PARD6B PARD6G PARP9 PARVA PATL1 PATZ1 PAX9
PBRM1 PBX1 PCBD1 PCBP2 PCBP4 PCDH1 PCDH10 PCDH11X PCDH18 PCDH8 PCDHA1 PCDHA10 PCDHA11 PCDHA12 PCDHA13 PCDHA2 PCDHA3 PCDHA4 PCDHA5 PCDHA6 PCDHA7 PCDHA8 PCDHA9 PCDHAC1 PCDHAC2
PCDHGA1 PCDHGA10 PCDHGA11 PCDHGA12 PCDHGA2 PCDHGA3 PCDHGA4 PCDHGA5 PCDHGA6 PCDHGA7 PCDHGA8 PCDHGA9 PCDHGB1 PCDHGB2 PCDHGB3 PCDHGB4 PCDHGB5 PCDHGB6 PCDHGB7 PCDHGC3 PCDHGC4 PCDHGC5 PCGF2 PCGF3 PCK2
PCLO PCNP PCNX1 PCNX4 PCSK6 PCYT2 PDCD11 PDCD6IP PDE1C PDE3A PDE4A PDHB PDIK1L PDLIM4 PDPN PDPR PDXK PEDS1-UBE2V1 PEG3 PELP1 PEX10 PEX19 PEX26 PEX5 PFKFB2
PFKFB3 PFN2 PGAP2 PGAP4 PGAP6 PGRMC1 PHC1 PHC2 PHC3 PHF12 PHF13 PHF19 PHF21A PHLDB1 PHYHIP PHYKPL PIAS3 PIDD1 PIGT PIK3C2B PIK3R2 PIM1 PIM3 PINX1 PIP4K2A
PIP4K2B PIP4K2C PIP4P1 PIP5K1A PIP5K1C PITPNA PITPNC1 PITX1 PJA2 PKD1 PKIG PKM PKMYT1 PKNOX2 PKP4 PLA2R1 PLAGL2 PLAT PLBD2 PLCB1 PLD3 PLEC PLEKHA1 PLEKHB1 PLEKHB2
PLEKHG1 PLEKHG2 PLEKHO2 PLOD1 PLOD3 PLP2 PLPBP PLPP3 PLPP6 PLPPR2 PLS3 PLSCR3 PLSCR4 PLXNA1 PLXNA2 PM20D2 PMF1 PML PNKD PNMA2 PNMA6A PNPO POC1B-GALNT4 PODXL POFUT3
POFUT4 POGK POLDIP2 POLDIP3 POLE3 POLK POLR1D POLR1F POLR2A POLR2C POLR2M POM121 POMT2 POPDC1 POPDC2 POU2F1 POU2F2 POU3F3 PPARA PPFIBP1 PPIL4 PPM1A PPM1F PPM1G PPM1L
PPME1 PPP1R13L PPP1R3B PPP1R9B PPP2CB PPP2R1A PPP2R1B PPP2R5D PPP3R1 PPP4R3A PPP6C PPP6R1 PRDM4 PRDX6 PRELID3B PREPL PRKAB2 PRKACA PRKAR2A PRKAR2B PRKD2 PRMT2IP PRMT6 PROCR PROSER3
PROX1 PRPF3 PRPF38B PRPSAP1 PRR12 PRR13 PRR14L PRRT2 PRRX1 PSAP PSD3 PSKH1 PSMA6 PSMC5 PSMD11 PSMD13 PSMD9 PSME1 PSME3 PSME4 PSMF1 PTAR1 PTBP1 PTCD3 PTEN
PTGES PTGFRN PTGR3 PTK2B PTK7 PTMA PTMS PTP4A1 PTP4A2 PTPA PTPN1 PTPN11 PTPN13 PTPRA PTPRB PTPRE PTPRJ PTTG1IP PURA PVR PXDN PXN QKI QSOX1 R3HDM2
RAB11FIP1 RAB11FIP3 RAB11FIP5 RAB14 RAB1B RAB22A RAB2A RAB2B RAB30 RAB33B RAB35 RAB3B RAB3D RAB40C RAB5A RAB5B RAB5C RAB6A RAB7A RABGAP1 RABGGTB RAC1 RACK1 RAD21 RAD23A
RAD23B RAE1 RALA RALB RALBP1 RALGAPA2 RALGAPB RALGPS2 RAMAC RANBP10 RAPGEF1 RAPH1 RARA RARG RASSF8 RAVER1 RAVER2 RBBP4 RBBP5 RBFOX2 RBL2 RBM12 RBM12B RBM14-RBM4 RBM15B
RBM20 RBM23 RBM27 RBM33 RBM38 RBM4 RBM47 RBM5 RBP4 RBPMS RCAN2 RCBTB1 RCC1 RCC2 RCN3 REEP5 REG1A RELA REPIN1 RER1 RERE REXO1 RFC1 RFFL RFLNB
RFTN1 RFWD3 RFX1 RFX3 RGMB RGS16 RGS7BP RHBDD2 RHOA RHOB RHOF RHOT1 RHOU RICTOR RIMOC1 RIMS4 RIPK1 RLIM RMDN3 RNF11 RNF114 RNF144A RNF169 RNF20 RNF213
RNF220 RNF24 RNF26 RNF38 RNH1 RNMT RNPEP RNPEPL1 ROBO4 ROCK2 RPIA RPL14 RPL22 RPP14 RPRD1A RPRD1B RPS23 RPS6KA4 RPTOR RREB1 RRP15 RRP1B RSBN1 RSF1 RSU1
RTL6 RTL8C RTN3 RTN4RL2 RUFY2 RUNX1T1 RUNX3 RUSC1 S100A1 S100A16 SACK1G SACK1H SALL2 SAMD4B SAMD9L SAMHD1 SAR1A SARNP SASH1 SASH3 SATB1 SCAF8 SCAMP1 SCAMP2 SCAMP5
SCARB1 SCD SCHIP1 SCLT1 SCN3B SCNN1A SCRN1 SCRT2 SDC3 SDC4 SDF2 SDHAF2 SEC16A SEC22A SEC23IP SEC62 SEL1L SELENOF SELENOI SELENON SEMA3D SEMA4B SEMA4C SEMA4G SEMA6A
SENP5 SEPTIN11 SEPTIN8 SERF2 SERPINB6 SERPINB9 SERPINE1 SERPING1 SERPINH1 SESN2 SESN3 SET SETBP1 SETD1A SETD1B SETD5 SETD7 SF1 SF3A1 SF3B2 SF3B3 SF3B5 SFN SGMS1 SGPL1
SGTA SH2B1 SH3BGRL3 SH3BP5L SH3GLB2 SH3PXD2A SH3PXD2B SHANK3 SHC1 SHISA2 SHISA5 SHMT2 SHROOM3 SIK1 SIK3 SIMC1 SIN3A SIPA1 SIPA1L1 SIPA1L3 SIRPA SIX1 SIX5 SLAIN2 SLC11A2
SLC16A2 SLC17A9 SLC22A23 SLC25A1 SLC25A10 SLC25A22 SLC25A28 SLC25A37 SLC25A44 SLC26A2 SLC27A1 SLC29A1 SLC29A2 SLC2A3 SLC30A5 SLC30A7 SLC35A4 SLC35E1 SLC35H1 SLC36A1 SLC36A4 SLC38A1 SLC38A7 SLC39A1 SLC39A14
SLC39A9 SLC41A1 SLC43A3 SLC44A1 SLC46A1 SLC48A1 SLC4A10 SLC5A6 SLC61A1 SLC67A2 SLC6A11 SLC6A6 SLC6A8 SLC6A9 SLC7A1 SLC7A11 SLC7A2 SLC7A5 SLC7A6 SLC9A6 SLCO5A1 SLMAP SMAD3 SMAD7 SMAP2
SMARCAD1 SMARCC2 SMARCD2 SMC1A SMCHD1 SMG1 SMG5 SMG7 SMOC1 SMU1 SNAP25 SNIP1 SNN SNRNP25 SNRNP70 SNRPB SNTB2 SNX1 SNX12 SNX19 SNX27 SNX30 SOCS3 SOD3 SORBS2
SORBS3 SORL1 SORT1 SOX12 SOX13 SOX6 SOX7 SP1 SP2 SP4 SP9 SPATA2 SPATS2 SPECC1L SPEN SPG21 SPHK2 SPIN3 SPINT1 SPIRE1 SPNS1 SPOPL SPOUT1 SPPL3 SPRED2
SPRY4 SPRYD4 SPTAN1 SPTBN1 SPTLC2 SPTY2D1 SQSTM1 SREBF1 SREBF2 SRF SRGAP1 SRI SRPRA SRRM2 SRXN1 SSBP2 SSH2 SSR1 SSR2 SSR3 ST13 ST3GAL1 ST3GAL2 ST3GAL3 ST6GAL1
ST6GALNAC5 ST7 STAM STAM2 STARD13 STARD4 STAT1 STAT3 STAU1 STIM1 STIP1 STK17A STK35 STK38 STK4 STK40 STMN1 STMN3 STRADA STRN STRN4 STX1A STX3 STX4 STX6
STXBP4 SUFU SUGP2 SUMF1 SUMF2 SUMO3 SUN2 SUOX SUPT6H SUZ12 SYNGR3 SYNJ1 SYNPO SYP SYPL1 TAB2 TAF5L TAF8 TAFAZZIN TAGLN2 TANC2 TANGO2 TAOK2 TATDN2 TAX1BP3
TBC1D13 TBC1D14 TBC1D16 TBC1D17 TBC1D20 TBC1D2B TBC1D5 TBC1D9B TBKBP1 TBL1X TBP TBR1 TBX3 TCAF1 TCF12 TCF4 TCN2 TCOF1 TCP1 TDP1 TEAD1 TEAD2 TECPR2 TENT5A TERF2
TET1 TET2 TEX261 TFDP1 TFRC TGFBI TGFBR2 TGFBRAP1 TGIF2 TGM2 TGOLN2 THBD THEM6 THOC5 THUMPD1 THY1 TIGAR TIMM10B TIMP2 TIMP3 TIPE1 TJAP1 TJP1 TLE3 TLK2
TLNRD1 TM9SF1 TM9SF3 TM9SF4 TMBIM1 TMBIM6 TMCO6 TMED10 TMED3 TMED4 TMED5 TMED8 TMEM106B TMEM109 TMEM121B TMEM127 TMEM135 TMEM161A TMEM164 TMEM167A TMEM170B TMEM184B TMEM185B TMEM214 TMEM250
TMEM256-PLSCR3 TMEM37 TMEM43 TMEM59L TMEM63B TMEM63C TMEM9 TMEM98 TMOD3 TMT1B TMTC3 TNFAIP1 TNFAIP2 TNFRSF10B TNFSF12 TNK2 TNKS2 TNPO3 TNRC6A TNRC6B TNS1 TOB2 TOM1L2 TOMM34 TOP1
TOR4A TOX3 TP53 TP53I11 TP53INP2 TPI1 TPM1 TPM3 TPM4 TPMT TPP1 TRAF3 TRAK2 TRAM2 TRAPPC1 TRAPPC10 TRAPPC13 TRAPPC6B TRIB1 TRIM11 TRIM14 TRIM2 TRIM22 TRIM35 TRIM41
TRIM44 TRIM47 TRIM5 TRIM56 TRIOBP TSC22D1 TSC22D2 TSC22D4 TSHZ1 TSPAN1 TSPAN14 TSPAN5 TSPYL1 TSPYL2 TSR1 TSR2 TTBK2 TTC28 TTC5 TTL TTLL4 TTLL5 TTN TTPAL TTYH2
TTYH3 TUB TUBGCP3 TULP4 TXLNG TXNDC5 U2AF2 UAP1L1 UBA1 UBA6 UBE2D3 UBE2D4 UBE2E2 UBE2G1 UBE2G2 UBE2H UBE2L3 UBE2Q2 UBE2QL1 UBE2R2 UBE2V1 UBE2Z UBE3C UBE4B UBIAD1
UBL5 UBN1 UBP1 UBQLN4 UBR4 UBXN7 UFL1 UGDH UHMK1 ULK1 ULK3 UMPS UNKL UQCC3 URM1 USB1 USF3 USP10 USP11 USP2 USP22 USP24 USP3 USP36 USP6NL
UTP25 UTRN VAMP1 VAMP2 VANGL1 VANGL2 VASH1 VASH2 VAT1 VAT1L VCF1 VCL VDR VEGFA VEPH1 VEZF1 VEZT VGF VGLL3 VMP1 VPS13D VPS33A VPS35 VPS37B VPS39
VPS4A WASF2 WASF3 WBP1L WDFY3 WDR36 WDR5 WDR7 WDTC1 WFS1 WIPF1 WIZ WLS WNK1 WNK2 WNT7B WSB1 WSB2 XIAP XPO4 XPO7 XRCC3 XYLB YJEFN3 YLPM1
YOD1 YPEL3 YWHAG YWHAQ YWHAZ Z83844.1 ZBED4 ZBED6 ZBTB11 ZBTB18 ZBTB21 ZBTB34 ZBTB38 ZBTB39 ZBTB5 ZBTB7A ZC3H11A ZC3H4 ZC3H7B ZC3HAV1 ZCCHC14 ZCCHC3 ZDHHC18 ZDHHC9 ZFAND3
ZFHX3 ZFP36 ZFP36L1 ZFP62 ZFP91 ZIC2 ZKSCAN8 ZMAT3 ZMIZ1 ZMYM3 ZMYND8 ZNF2 ZNF236 ZNF24 ZNF275 ZNF282 ZNF33A ZNF37A ZNF385A ZNF395 ZNF444 ZNF445 ZNF496 ZNF500 ZNF512B
ZNF516 ZNF543 ZNF561 ZNF589 ZNF605 ZNF609 ZNF618 ZNF620 ZNF623 ZNF629 ZNF652 ZNF655 ZNF678 ZNF687 ZNF692 ZNF70 ZNF703 ZNF704 ZNF776 ZNF831 ZNF875 ZNFX1 ZNRF3 ZXDB ZYG11B
